INSL3
Homo sapiens, Harmonizome dataset DGIdb Drug Targets 2026

insulin-like 3 (Leydig cell). This gene encodes a member of the insulin-like hormone superfamily. The encoded protein is mainly produced in gonadal tissues. Studies of the mouse counterpart suggest that this gene may be involved in the development of urogenital tract and female fertility. This protein may also act as a hormone to regulate growth and differentiation of gubernaculum, and thus mediating intra-abdominal testicular descent. Mutations in this gene may lead to cryptorchidism. Alternate splicing results in multiple transcript variants. [provided by RefSeq, May 2012] (NCBI Entrez Gene Database, 3640)

Link: https://dgidb.org/results?searchType=drug&searchTerms=INSL3
Set type: drug
Association: protein-drug associations by data aggregation and curation
Measurement: association by data aggregation

Genes (2):
RXFP2 RXFP1
